otopalatodigital syndrome type 2
Homo sapiens, GenCC gene-disease validity submissions

Identifier: MONDO:0010571

Genes (1):
- FLNA (filamin A): moderate (x-linked, Genomics England PanelApp); strong (x-linked, Labcorp Genetics (formerly Invitae)) PMID:12612583 PMID:27193221; supportive (x-linked, Orphanet) PMID:20301567; definitive (x-linked, G2P) PMID:12612583 PMID:15654694
